Metapneumovirus infections
Mus musculus, Rat Genome Database disease ontology annotations

Infections with viruses of the genus Metapneumovirus, a genus of the subfamily PNEUMOVIRINAE that includes human Metapneumovirus and avian Metapneumovirus.

Identifier: DOID:9005757
Synonyms: Metapneumovirus infection
Parent terms: is a Pneumovirinae infections
Evidence codes: IEP expression pattern; IMP mutant phenotype

Genes annotated directly (2):
- Cd1d1 (CD1d1 antigen): IEP PMID:32463330
- Mavs (mitochondrial antiviral signaling protein): severity, IMP PMID:25953917
